Organism: Caenorhabditis elegans
Source: WormBase phenotype annotations

Genes whose perturbation gives this phenotype (27):
- bet-1 (Bromodomain-containing protein bet-1): (RNAi) WBPaper00064735
- F12F6.20 (ncRNA): (allele) WBPaper00031153
- Y57G11C.t1 (tRNA-His): (allele) WBPaper00032244
- apy-1 (Apyrase apy-1): (RNAi) WBPaper00031456
- 21ur-14503 (ncRNA): (allele) WBPaper00032244
- ketn-1 (Kettin homolog): (RNAi) WBPaper00032968
- rib-1 (Exostosin-1 homolog): (allele) WBPaper00031153
- let-413 (PDZ domain-containing protein;Protein Scribble homolog let-413): (RNAi) WBPaper00004214
- 21ur-9109 (ncRNA): (allele) WBPaper00032244
- tiam-1 (DH domain-containing protein): (allele) WBPaper00066495
- 21ur-7052 (ncRNA): (allele) WBPaper00032244
- eps-8 (SAM domain-containing protein;SH3 domain-containing protein): (allele) WBPaper00032244
- T21E12.6 (ncRNA): (allele) WBPaper00066495
- 21ur-2256 (ncRNA): (allele) WBPaper00032244
- Y71F9AL.6 (Protein PBN1): (RNAi) WBPaper00005843
- ifo-1 (Intermediate Filament Organize): (allele) WBPaper00040999
- dlg-1 (Disks large homolog 1): (RNAi) WBPaper00004983
- 21ur-6759 (ncRNA): (allele) WBPaper00032244
- T21E12.5 (Guided entry of tail-anchored proteins factor 1): (allele) WBPaper00066495
- ptrn-1 (Patronin (microtubule-binding protein) homolog): (allele) WBPaper00053875
- 21ur-6217 (ncRNA): (allele) WBPaper00032244
- arx-7 (Actin-related protein 2/3 complex subunit 5): (RNAi) WBPaper00005843
- lev-11 (Levamisole resistant protein 11;Tropomyosin;Tropomyosin isoforms a/b/d/f;Tropomyosin isoforms c/e): (RNAi) WBPaper00005168; (RNAi) WBPaper00030902
- dyn-1 (Dynamin): (RNAi) WBPaper00031805
- unc-94 (Tropomodulin): (RNAi) WBPaper00041277
- 21ur-12336 (ncRNA): (allele) WBPaper00032244
- 21ur-2705 (ncRNA): (allele) WBPaper00032244

Phenotype: actin cytoskeleton filament morphology phenotype
Animals exhibit variations in the form, structure, composition or arrangement of actin, an abundant cytoskeletal protein in most cells, often linked to the plasma membrane and concentrated at cell junctions compared to control (Wormatlas).
Identifier: WBPhenotype:0001354
Synonyms: actin cytoskeleton filament morphology abnormal; actin cytoskeleton filament morphology variant
Parent terms: is a actin organization biogenesis phenotype
